PRDM16 human tf ARCHS4 coexpression
Homo sapiens, Enrichr library ARCHS4 TFs Coexp

Set type: genes whose expression correlates most with the named gene across public RNA-seq samples
Resource: http://amp.pharm.mssm.edu/archs4

Genes (299):
ABHD17B, AC005154.7, AC007365.4, AC007394.3, AC008759.1, AC008914.1, AC010468.1, AC020983.5, AC069154.4, AC073310.4, AC073657.1, AC092933.4, AC093106.6, AC104843.3, AC105402.2, AC109829.1, AC111155.1, AC156455.2, AF277315.13, AL590762.6, ANKRD30B, ANO8, APH1B, APLF, ARMC5,
ATF4P1, ATF4P2, ATG4C, ATP1A4, ATP5F1AP10, BEND5, BNIP3P1, BOC, BTBD17, C15orf40, C6orf118, CAMK1D, CASP16P, CCDC74A, CCDC8, CCNB3P1, CDH12P1, CDH12P3, CDH12P4, CDH2, CDH20, CDH4, CDO1, CDON, CENPV,
CEP41, CFAP74, CMB9-22P13.1, COL2A1, COL4A6, CRB2, CSTPP1, CTB-1048E9.7, CTB-63M22.1, CTC-470C15.1, CTC-479C5.11, CTD-2013N17.1, CTD-2086L14.1, CTD-2218G20.1, CTD-3141N22.1, DALRD3, DCAF5, DDAH2, DENND6B, DLK1, DMRTA1, DPYSL4, DYNC2I1, DYNLT5, E2F3P2,
EEF1A1P41, EEF1DP3, EFNB1, EFS, ELMOD3, EMX2, EPHB3, FAM120A2P, FDXR, FEZF2, FGF8, FOXG1, FRZB, FZD3, FZD8, GAL3ST4, GALNT16, GAREM2, GFOD3P, GJD2, GKAP1, GLI3, GNRHR2, GTF2IRD2, GYG2P1,
H3P12, H3P6, HERC2P9, HES4, HES5, HNRNPA1P40, HNRNPA1P54, HSD11B1L, HYAL4, IFT22, IGF2BP2, IL17RD, KIRREL2, KLHDC8B, LASP1NB, LDHAL6CP, LEMD1, LENG9, LGI1, LINC00674, LINC02210, LRMDA, LRRTM2, LUC7L, LUC7L3,
MAB21L3, MAP6, MCPH1, MDK, MED23, MFAP2, MMAB, MRPS10P1, MSI2, MSRB2, MTND2P40, NAA80, NDN, NECTIN4-AS1, NINL, NIPSNAP1, NKAIN4, OTX2, P3H4, PAX7, PCDHGA8, PGM5P2, PJVK, PLEKHD1, PLEKHG4B,
PNISR, POU3F3, PPDPF, PPIL6, PRDM9, PROM1, PRRG3, RACK1, RBMX2P3, RCN2, REC8, RIC3, RIPPLY3, RNF122, RP1-190J20.2, RP1-52D1.1, RP11-1029M24.1, RP11-112N23.1, RP11-122G18.7, RP11-1348G14.1, RP11-140L24.3, RP11-170M17.2, RP11-195C7.2, RP11-1H15.1, RP11-215A21.2,
RP11-227H15.7, RP11-275I14.2, RP11-296O14.1, RP11-298I3.5, RP11-306I1.1, RP11-321C24.4, RP11-324H7.1, RP11-325O24.5, RP11-377K22.2, RP11-383G10.3, RP11-397E7.1, RP11-397P13.7, RP11-473P24.2, RP11-478C6.4, RP11-478C6.6, RP11-534L6.3, RP11-536C10.1, RP11-587D21.1, RP11-606M12.1, RP11-613M5.1, RP11-64B16.2, RP11-706O15.8, RP11-756A22.7, RP11-796G6.1, RP11-974F13,
RP3-393E18.1, RP6-159A1.2, RPL12P37, RPL13, RPL13AP3, RPL13P6, RPL15P21, RPL17, RPL17P20, RPL17P25, RPL24P8, RPL27AP8, RPL31P61, RPL34P1, RPL34P26, RPL37P23, RPL37P6, RPL38P3, RPL3P13, RPL3P4, RPL5P22, RPL5P24, RPL5P6, RPL7AP11, RPL7P19,
RPL9P3, RPS15AP11, RPS15AP12, RPS15AP38, RPS15AP40, RPS24P6, RPS24P8, RPS27AP1, RPS27P14, RPS27P25, RPS2P48, RPS3A, RPS3AP12, RPS3AP44, RPS3AP47, RPS3AP49, RPS3AP5, RPSAP3, RPSAP47, RSL24D1P8, RSPO1, RXFP4, SAT2, SCRN2, SCUBE1,
SDCCAG8, SDK2, SEMA5B, SERPINB6, SETD6, SFT2D3, SIX3, SIX5, SLC13A4, SLIT2, SOX1, SOX2, SP8, SPATA17, SPIN1, SPINK9, SPRY1, SRGAP3, SRSF10P1, STAM, SUZ12P1, TBC1D3I, TCTN1, TERF1P4, TLCD2,
TMEM266, TMSB15A, TPTE2P1, TSPAN10, TSPAN11, TSPAN18, TTYH1, TUT4, UBXN2A, UNC93B6, UNGP1, VAX1, VPS37D, WFIKKN1, ZCWPW2, ZFAND4, ZFR2, ZIC1, ZIC4, ZNF283, ZNF397, ZNF521, ZNF674, ZNF793
